Organism: Homo sapiens
Source: ENCODE eCLIP, as collected in the RBP Gene Set Collection v1.0
Content: genes whose RNA carries reproducible eCLIP peaks of the protein in the named cell line

Bound RNAs (11):
5S_rRNA, DHFR, EDA, GPI, KIAA0825, MTATP6P1, MTATP8P1, MTCO1P12, MTND2P28, MTND4P12, MTND6P3

RNA-binding protein and cell line: TBRG4 HepG2
